Defective B4GALT7 causes EDS progeroid type
Homo sapiens, miEAA, miRPathDB Reactome mature

microRNAs (1):
- hsa-miR-190a-5p
